# ZNF114 (zinc finger protein 114)

Organism: Homo sapiens
Source: ChEA3 tissue library, osteoblast
Content: genes co-expressed with the factor in samples of this tissue

Co-expressed genes (300):
CHAF1A, PELP1, BDH1, TSR1, ORC6, WDR43, TLCD3B, MAP3K15, CEACAM1, PTPRT, GNG4, DRAXIN, MYH16, ZNF90, CHGB, AK7, CENPL, HIRIP3, NPM1, SLC34A1, CENPI, MYOZ3, SNX8, RND2, UTP11,
GGA2, CEACAM22P, RNFT2, PYHIN1, CENPB, CD33, PALM3, NSG1, STAP2, HAP1, GNL1, MRPS5, HMCN2, CCL5, ZSCAN5A, ARHGAP11A, SPIRE2, ASPHD1, CA11, ZSWIM9, RP11-849H4.2, PLEKHA4, PABIR3, NFKBIB, C1orf115,
GDF11, ACBD7, TAF15, BTNL9, MAST1, RP11-814E24.1, CDK11B, CACNG8, EIF4E1B, NOP9, ROPN1B, FAAP24, MTFMT, ARHGAP11B, RP11-566K19.12, VSIG1, HBG2, GRAP2, AC243687.1, NDUFV3, SCN2B, ANP32B, IGHVII-30-43, CHRNA7, RP11-483E23.2,
ARL5C, DUX4L19, FXYD2, ELAVL4, RAB11FIP4, CMSS1, APOBEC3A, AL354828.2, DNTTIP2, C22orf46P, CREB3L3, MEFV, MGC2752, HTR3E, RTBDN, AC110926.4, MFAP1, TRIM43, SLC9A4, ADGRV1, TSR2, CFAP92, PADI4, NOTCH4, GREB1,
ZAN, NECTIN4-AS1, NDUFAF6, GXYLT1, CDC42BPG, DNAH3, MUC2, STUM, ORC4, RPUSD4, PCDH11Y, NET1, RPS6KA5, POU2AF1, CUX2, DHODH, FUT1, PRSS40A, SMPD4P1, TAF3, RIMS2, CFAP74, NUDT16, CYP4F3, LAIR1,
SVOPL, FAM153A, ASB3, HLA-V, SLC11A1, SBK1, KLC3, ANP32A, MYT1L, RASSF3, SAG, GUCY2GP, CEP76, HNRNPA1P40, RRP8, CLSPN, AC073065.3, GUCY2EP, TCEANC2, SLC52A1, DCX, ZNF726, RBM22P2, IK, L2HGDH,
FAM74A4, CTC-539A10.7, RP11-492D6.3, AC073657.1, KSR2, MACC1, RP11-216M21.1, LGALS9C, MORN3, GAST, CACNA1D, TRAK2, GSG1L, NXF2, WDR74, AL691477.1, MUC4, CAPN11, C19orf48P, AL353898.1, XKR4, SLC5A5, CCR4, SLC16A10, RP11-467J12.4,
ENSA, GEMIN6, CYP11B1, DOCK8, AC092638.2, PTAFR, RP11-2I17.1, CPN1, CDHR4, FBL, RASGRP3, TNFRSF9, GHRH, SLC44A4, H2BC26, SEMA6B, SLC37A2, C12orf60, TMEM145, RP11-294C11.10, PRODH2, CCDC27, SCN4A, AC103563.4, NDRG2,
GPS2, HNRNPA3, RP11-153M7.3, INGX, LILRA5, TMPRSS3, ZNF620, HP, RP11-10O17.1, LY6L, IZUMO2, PDE1B, GNRHR2, DPYSL5, CTB-134H23.3, NABP2, TRIM26, ALDH1L1, ZBTB8B, CA5A, AC013467.1, SLC13A2, GPATCH4, RASAL1, PSMC3IP,
RP11-804M7.1, USHBP1, LCK, P2RX5-TAX1BP3, ADIPOQ, PRPS1L1, KCNJ5, RP11-331G2.6, PPM1G, CFAP65, AQP6, KLHL33, SPC25, HAMP, DLGAP3, CYP4F8, CABP4, MCF2L2, TUBD1, REXO1L1P, IFT54, PSMD9, FAM221A, ADAP1, PRRG4,
PGA3, SYP, KLHL6, SSTR2, C1orf210, NSRP1, C19orf47, FREM2, UPF3B, VRK1, RPLP1, CASP16P, RP4-701O16.5, TIFAB, PSMD4, RP4-569D19.5, MECOM, SKA2, AP4S1, KIF1C, SRCIN1, RPLP0, TMEM266, FDXR, NUDT15,
CES3, ZNF257, VWA5B1, MFN2, CTD-3088G3.8, CTD-2521M24.4, TMEM105, SLC24A4, ZNF556, DNAAF1, POLR3G, CCDC157, ASRGL1, KLK10, MTND4P30, GABRA2, OFCC1, CARD11, FBXW4, ZNF850, SCIMP, ZNF707, CLEC4M, SLC27A5, TCEAL2
